# ZOLANTIDINE

Organism: Homo sapiens
Source: Probes & Drugs

Targets (18):
- FTL (ferritin light chain): biochemical pActivity 4.55
- NFO: biochemical pActivity 6.5
- KMT2A (lysine methyltransferase 2A): biochemical pActivity 5.05
- GMNN (geminin DNA replication inhibitor): biochemical pActivity 4.9
- LMNA (lamin A/C): biochemical pActivity 5.6
- LEF: biochemical pActivity 4.6
- THPO (thrombopoietin): biochemical pActivity 4.6
- PMP22 (peripheral myelin protein 22): biochemical pActivity 4.52
- MTOR (mechanistic target of rapamycin kinase): cellular pActivity 4.7
- MEN1 (menin 1): biochemical pActivity 5.05
- CHRM1 (cholinergic receptor muscarinic 1): biochemical pActivity 4.95
- TP53 (tumor protein p53): biochemical pActivity 4.85
- CYP2D6 (cytochrome P450 family 2 subfamily D member 6 (gene/pseudogene)): biochemical pActivity 4.9
- MAPT (microtubule associated protein tau): biochemical pActivity 6.95
- CYP1A2 (cytochrome P450 family 1 subfamily A member 2): biochemical pActivity 4.65
- HIF1A (hypoxia inducible factor 1 subunit alpha): biochemical pActivity 5.0
- CYP3A4 (cytochrome P450 family 3 subfamily A member 4): biochemical pActivity 5.15
- MAPK1 (mitogen-activated protein kinase 1): biochemical pActivity 5.1
